# Filarial Elephantiases

Organism: Homo sapiens
Source: Harmonizome dataset DisGeNET Gene-Disease Associations
Set type: disease
Association: gene-disease associations curated from genetic association studies
Measurement: genetic association by data aggregation from genome-wide association and other genetic association studies

Genes (36):
- NBEAL2 (neurobeachin like 2)
- TGFB1 (transforming growth factor beta 1)
- IL3 (interleukin 3)
- NR0B2 (nuclear receptor subfamily 0 group B member 2)
- PTEN (phosphatase and tensin homolog)
- LOC102724197 (inactive glutathione hydrolase 2)
- LMLN (leishmanolysin like peptidase)
- PRL (prolactin)
- TLR9 (toll like receptor 9)
- RBM33 (RNA binding motif protein 33)
- HSPA14 (heat shock protein family A (Hsp70) member 14)
- TLR4 (toll like receptor 4)
- SLA (Src like adaptor)
- MST1 (macrophage stimulating 1)
- NARS1 (asparaginyl-tRNA synthetase 1)
- CTLA4 (cytotoxic T-lymphocyte associated protein 4)
- NARS2 (asparaginyl-tRNA synthetase 2, mitochondrial)
- CISH (cytokine inducible SH2 containing protein)
- VEGFA (vascular endothelial growth factor A)
- TMPRSS13 (transmembrane serine protease 13)
- HGF (hepatocyte growth factor)
- GPT2 (glutamic--pyruvic transaminase 2)
- IL10 (interleukin 10)
- TLR1 (toll like receptor 1)
- SMS (spermine synthase)
- FLT4 (fms related receptor tyrosine kinase 4)
- HERPUD1 (homocysteine inducible ER protein with ubiquitin like domain 1)
- PTPN6 (protein tyrosine phosphatase non-receptor type 6)
- MSMB (microseminoprotein beta)
- TXN (thioredoxin)
- GGTLC1 (gamma-glutamyltransferase light chain 1)
- HSPD1 (heat shock protein family D (Hsp60) member 1)
- TLR2 (toll like receptor 2)
- FOXC2 (forkhead box C2)
- EDN1 (endothelin 1)
- TNFRSF1B (TNF receptor superfamily member 1B)

Link: https://www.disgenet.org/browser/0/1/0/C0013884
